MP_ABNORMAL_PHOTORECEPTOR_OUTER_SEGMENT_DISC_MEMBRANE_MORPHOLOGY
Mus musculus, MSigDB 2026.2.Mm, Mammalian Phenotype Ontology

any structural anomaly of the membranous stack located inside the photoreceptor outer segment, and containing densely packed molecules of the photoreceptor protein rhodopsin that traverse the lipid bilayer

Exact source: MP:0020813

Members (11):
Agpat3 Arl2bp Cerkl Eml1 Hsp90aa1 Iqcb1 Pnpla2 Prcd Prph2 Reep6 Rho
